# hemilineage 9B secondary neuron

Organism: Drosophila melanogaster
Source: Alliance of Genome Resources curated wild-type expression

Any hemilineage B (Notch OFF) neuron that develops from neuroblast NB3-5 during the postembryonic phase of neurogenesis. In the adult, these neurons are glutamatergic (Lacin et al., 2019).

Genes expressed here (3):
- acj6 (abnormal chemosensory jump 6): (adult stage, in situ reporter) PMID:32314735
- kn (knot): (adult stage, in situ reporter) PMID:32314735
- Lim3 (Lim3): (adult stage, in situ reporter) PMID:32314735

Identifier: FBbt:00051469
Synonyms: hemilineage 9B larval-born neuron; hemilineage 9B postembryonic neuron; hemilineage 9B secondary neuron; NB3-5 hemilineage B larval-born neuron; NB3-5 hemilineage B postembryonic neuron; NB3-5 hemilineage B secondary neuron
Parent terms: is a lineage 9 secondary neuron; is a Notch OFF hemilineage secondary neuron
